Organism: Mus musculus
Source: Enrichr library MGI Mammalian Phenotype Level 4 2024
Set type: genes associated with a phenotype
Resource: http://www.informatics.jax.org/

Genes (101):
- Dgkh (diacylglycerol kinase, eta)
- Nedd4 (neural precursor cell expressed, developmentally down-regulated 4)
- Rab4a (RAB4A, member RAS oncogene family)
- Tbr1 (T-box brain transcription factor 1)
- Myo10 (myosin X)
- Zfp207 (zinc finger protein 207)
- Fbln7 (fibulin 7)
- Slc34a2 (solute carrier family 34 (sodium phosphate), member 2)
- Hoxa2 (homeobox A2)
- Micos13 (mitochondrial contact site and cristae organizing system subunit 13)
- Selenbp1 (selenium binding protein 1)
- Slc12a1 (solute carrier family 12, member 1)
- Spatc1l (spermatogenesis and centriole associated 1 like)
- Pawr (pro-apoptotic WT1 regulator)
- St6galnac2 (ST6 (alpha-N-acetyl-neuraminyl-2,3-beta-galactosyl-1,3)-N-acetylgalactosaminide alpha-2,6-sialyltransferase 2)
- Tex2 (testis expressed gene 2)
- Mrpl39 (mitochondrial ribosomal protein L39)
- Efr3b (EFR3 homolog B)
- Gpc4 (glypican 4)
- Fam185a (family with sequence similarity 185, member A)
- Mtpap (mitochondrial poly(A) polymerase)
- Cmtr2 (cap methyltransferase 2)
- Acss2 (acyl-CoA synthetase short-chain family member 2)
- Hip1 (huntingtin interacting protein 1)
- Ccr2 (C-C motif chemokine receptor 2)
- Bach2 (BTB and CNC homology, basic leucine zipper transcription factor 2)
- Taco1 (translational activator of mitochondrially encoded cytochrome c oxidase I)
- Gpcpd1 (glycerophosphocholine phosphodiesterase 1)
- Stk26 (serine/threonine kinase 26)
- Pik3cb (phosphatidylinositol-4,5-bisphosphate 3-kinase catalytic subunit beta)
- Zfp503 (zinc finger protein 503)
- Slc16a2 (solute carrier family 16 (monocarboxylic acid transporters), member 2)
- Fgd3 (FYVE, RhoGEF and PH domain containing 3)
- Bsnd (barttin CLCNK type accessory beta subunit)
- Hmgn1 (high mobility group nucleosomal binding domain 1)
- Gamt (guanidinoacetate methyltransferase)
- Srprb (signal recognition particle receptor, B subunit)
- Cxcr4 (C-X-C motif chemokine receptor 4)
- Cstb (cystatin B)
- Tmeff2 (transmembrane protein with EGF-like and two follistatin-like domains 2)
- Adora3 (adenosine A3 receptor)
- Gorasp1 (golgi reassembly stacking protein 1)
- Trub1 (TruB pseudouridine (psi) synthase family member 1)
- Trank1 (tetratricopeptide repeat and ankyrin repeat containing 1)
- Il10 (interleukin 10)
- Eomes (eomesodermin)
- Bmp10 (bone morphogenetic protein 10)
- Wscd2 (WSC domain containing 2)
- ZNF557
- Tpgs2 (tubulin polyglutamylase complex subunit 2)
- Dnase1 (deoxyribonuclease I)
- Trap1 (TNF receptor-associated protein 1)
- Mrps18c (mitochondrial ribosomal protein S18C)
- Pank4 (pantothenate kinase 4)
- ZNF23
- Usp38 (ubiquitin specific peptidase 38)
- Cth (cystathionine gamma lyase)
- Ehmt1 (euchromatic histone methyltransferase 1)
- Angel1 (angel homolog 1)
- Mrps22 (mitochondrial ribosomal protein S22)
- Ly6g6d (lymphocyte antigen 6 family member G6D)
- Cd44 (CD44 antigen)
- Cog2 (component of oligomeric golgi complex 2)
- Pbrm1 (polybromo 1)
- Casq1 (calsequestrin 1)
- Cxxc4 (CXXC finger 4)
- Dusp3 (dual specificity phosphatase 3 (vaccinia virus phosphatase VH1-related))
- Abce1 (ATP-binding cassette, sub-family E member 1)
- Cxcr3 (C-X-C motif chemokine receptor 3)
- Dgke (diacylglycerol kinase, epsilon)
- Orc6 (origin recognition complex, subunit 6)
- Smad3 (SMAD family member 3)
- Slc4a5 (solute carrier family 4, sodium bicarbonate cotransporter, member 5)
- Dbndd2 (dysbindin domain containing 2)
- Eprs1 (glutamyl-prolyl-tRNA synthetase 1)
- Wdr83 (WD repeat domain containing 83)
- ZNF205
- Gba2 (glucosidase beta 2)
- Cyria (CYFIP related Rac1 interactor A)
- Parp1 (poly (ADP-ribose) polymerase family, member 1)
- Ttc39b (tetratricopeptide repeat domain 39B)
- F10 (coagulation factor X)
- Cspp1 (centrosome and spindle pole associated protein 1)
- Myoz1 (myozenin 1)
- Fut4 (fucosyltransferase 4)
- Cit (citron)
- Rev3l (REV3 like, DNA directed polymerase zeta catalytic subunit)
- Rasal3 (RAS protein activator like 3)
- Ints10 (integrator complex subunit 10)
- Mab21l2 (mab-21-like 2)
- Adss2 (adenylosuccinate synthase 2)
- Il1r1 (interleukin 1 receptor, type I)
- Pik3r2 (phosphoinositide-3-kinase regulatory subunit 2)
- Syk (spleen tyrosine kinase)
- Zfp692 (zinc finger protein 692)
- Psip1 (PC4 and SFRS1 interacting protein 1)
- Ap2a1 (adaptor-related protein complex 2, alpha 1 subunit)
- Tnfrsf1b (tumor necrosis factor receptor superfamily, member 1b)
- Mep1b (meprin 1 beta)
- Arl5c (ADP-ribosylation factor-like 5C)
- Pdpr (pyruvate dehydrogenase phosphatase regulatory subunit)

Gene list: Decreased Circulating Creatinine Level MP:0005554
